motor neuron axon guidance
Homo sapiens, Harmonizome dataset GO Biological Process Annotations 2023

The process in which the migration of an axon growth cone of a motor neuron is directed to a specific target site in response to a combination of attractive and repulsive cues. (Gene Ontology, GO_0008045)

Link: http://amigo.geneontology.org/amigo/term/GO_0008045
Set type: biological process
Association: gene-biological process associations from curated gene annotations
Measurement: association by literature curation

Genes (10):
SLIT2 EPHA4 ARK2C SLIT1 CHN1 PLXNA3 SEMA3A RAC3 LHX1 RAC1
